PMC4726337-srep19705-s6.xls-up M IL-4 Vs M --Unnamed 6
Homo sapiens, Enrichr library Rummagene signatures

Study: PMC4726337
Set type: gene sets mined from supplementary tables of open-access papers
Resource: https://rummagene.com/

Labelled up (1094):
A1CF AADACL2 AADACL4 AADAT ABCC2 ABCC9 ABCG2 ACAN ACOD1 ACOT7 ACOXL ACP3 ACP7 ACSL6 ACSM2A ACSM2B ACTBL2 ACTL7B ACTN3 ADAM11 ADAMTS13 ADAMTS20 ADAMTSL1 ADAMTSL4 ADCK1
ADCY2 ADCY6 ADD2 ADGRD1 ADGRG2 ADGRG3 ADORA3 ADPRH ADRB1 AFF2 AGFG2 AGR2 AGR3 AIM2 AJUBA AK7 AKAIN1 AKAP12 AKAP5 ALAS2 ALDH1A2 ALDH8A1 ALOX15 ALOX15B AMIGO2
AMOT AMPD2 ANGPT1 ANGPT2 ANK1 ANK3 ANKEF1 ANKMY1 ANKRD22 ANKS1B ANO6 ANO7 ANPEP ANXA8 ANXA8L1 AP2M1 APOL1 APOL2 APOL3 APOL4 APOLD1 AQP5 AQP9 ARHGAP33 ARID4A
ARL13A ARL4C ARMC12 ARRDC4 ASAH2 ASB14 ASPDH ATAT1 ATP13A4 ATP2B2 ATP2C2 ATP7B ATXN2L AUTS2 BAG5 BATF BATF3 BCL2L11 BCL2L14 BCL7A BDNF BGLAP BHLHE40 BHMT2 BIRC7
BMERB1 BMP1 BMP6 BPIFA2 BRD4 BRINP3 BZW1 C1RL C1S CACNA1C CACNA1G CACNB1 CALD1 CALHM6 CALML3 CAMK2A CAMK2D CAMKK2 CAMP CAMTA2 CAPN3 CAPZA3 CARD9 CASTOR2 CASTOR3P
CAV1 CBLN2 CCDC186 CCDC3 CCDC39 CCDC62 CCDC7 CCDC74A CCDC74B CCDC80 CCDC85B CCDC88B CCIN CCL15 CCL17 CCL18 CCL19 CCL2 CCL20 CCL22 CCL23 CCL26 CCL3 CCL3L1 CCL3L3
CCL4 CCL4L1 CCL4L2 CCL5 CCL8 CD200 CD200R1 CD200R1L CD209 CD274 CD33 CD38 CD3D CD3E CD40 CD44 CD47 CD69 CD7 CD80 CD86 CD8A CD8B CD8B2 CDCA7
CDH13 CDH20 CDIP1 CDK20 CDK5R2 CDKN1A CDKN1C CEACAM1 CEACAM5 CEACAM6 CEACAM7 CEBPE CECR2 CELA3A CELA3B CERCAM CES3 CFAP57 CFAP70 CFB CFH CGB1 CGB2 CGB3 CGB5
CGB7 CGB8 CH25H CHCHD7 CHDH CHRDL2 CHRM3 CHST9 CISH CKB CLDN17 CLDN3 CLEC10A CLEC12B CLEC1A CLEC2D CLEC4A CMPK2 CMTM1 CNGA1 CNGA3 CNKSR1 CNTNAP5 COG6 COL1A1
COLQ COX8C CPLX3 CPNE7 CR1 CR1L CRACR2A CRIP1 CRYGS CSH1 CSH2 CSHL1 CSN3 CST11 CST7 CT45A1 CT45A10 CT45A2 CT45A3 CT45A5 CT45A6 CT45A7 CT45A8 CT45A9 CTNNAL1
CTNS CTRB1 CTRB2 CTSC CUX1 CUZD1 CX3CR1 CXCL10 CXCL11 CXCL13 CXCL17 CXCL9 CYP24A1 CYP27B1 CYP2A13 CYP2A6 CYP2A7 CYP7A1 CYSLTR1 DACH1 DCHS2 DCUN1D3 DDIT3 DDR1 DDX43
DDX54 DEFB124 DEFB128 DENND1A DERL3 DGKB DGKZ DHRS11 DHRS7C DIPK1C DLC1 DLG2 DMAC2L DMD DMP1 DNAH10 DNAJB13 DNAJB5 DNASE1L3 DNHD1 DNMT3L DPP10 DPP4 DPP6 DSCAM
DSG2 DSG4 DYSF DYTN EBI3 ECT2L EDA2R EDARADD EGR1 EHF ELMOD1 ELOA EMB EMCN ENPP2 EPB41L3 EPHX4 EPN2 EPO EPOP EPS8L3 EPSTI1 EQTN ERAS ERI1
ESS2 ETV1 ETV3 EVX1 EZH2 F11 F13A1 F3 FABP1 FAM110B FAM131A FAM131C FAM167B FAM227B FAM3D FAM47A FAM47B FAM47C FAM47DP FAM81B FAR2 FARP2 FAS FBLN2 FBXO27
FBXO6 FBXW10 FBXW10B FCER1A FCGR2A FCGR2B FCGR2C FCRLA FEZ1 FFAR3 FGF10 FGF2 FGF7 FGF8 FGFR1 FGFR2 FGL1 FGL2 FHIP1A FHL5 FIBIN FIGLA FLRT3 FLT3LG FMO1
FN1 FNDC5 FOXC1 FOXC2 FOXD3 FOXQ1 FREM1 FRRS1L FSCB FST FXYD3 FZD2 G0S2 GABRD GABRG2 GADD45A GALNT12 GALNT18 GAREM2 GARIN1B GAS6 GASK1A GBP1 GBP2 GBP3
GBP5 GCG GCH1 GCM2 GCNT3 GCNT4 GCNT7 GDF10 GDF6 GDPD2 GFRA2 GGT5 GH1 GH2 GLDC GLI1 GLIS1 GLOD5 GLRA1 GLT8D2 GML GNAO1 GNB4 GPR139 GPR141
GPR15LG GPR173 GPR33 GPR35 GPR42 GPR6 GPRC5D GPX8 GRM8 GRXCR2 GSDMA GSTM4 GUCA1A GUCA1ANB-GUCA1A GUCA2A GXYLT2 H1-5 H2AC18 H2AC19 H2BC13 H2BC18 H2BW1 H3C13 H3C14 H3C15
HAPLN1 HCAR2 HCAR3 HHIP HIPK2 HLA-DQB1 HLA-DQB2 HMGA2 HNF1B HOATZ HOMER2 HOXA2 HOXC13 HOXD11 HRCT1 HSD11B1 HSPA4L HYKK ICAM5 IDO1 IFI27 IFI27L1 IFI27L2 IFI44L IFITM1
IFITM3 IFITM5 IFNE IFNG IFNGR2 IFNLR1 IL17RB IL1RN IL22RA2 IL25 IL2RB IL7R INHBA INMT INSL5 INSRR IQSEC3 IRAG1 IRF1 IRF4 ISG20 ITGB3 JAML JCHAIN JPH3
JSRP1 KAT6B KCNE5 KCNG1 KCNJ10 KCNJ6 KCNK16 KDM5D KIAA0040 KIAA1217 KIF21A KIF27 KIF2A KIF2C KIRREL2 KLF13 KLHDC8A KLHL10 KLK1 KLK7 KLK9 KLRC1 KLRC4 KRT10 KRT39
KRT74 KRTAP10-1 KRTAP10-10 KRTAP10-11 KRTAP10-12 KRTAP10-2 KRTAP10-3 KRTAP10-4 KRTAP10-5 KRTAP10-6 KRTAP10-8 KRTAP10-9 KRTAP13-2 KRTAP13-4 L3MBTL3 LAG3 LAMB3 LAMP2 LAMP3 LBX1 LCE3A LCE3B LCE3C LCE3D LCE3E
LCN15 LCN2 LDB2 LGALS4 LHB LHFPL6 LIAS LIG3 LILRA1 LILRA2 LILRA3 LILRA4 LILRA6 LILRB1 LILRB2 LILRB5 LIME1 LIPC LMAN2L LMNTD1 LMTK3 LRFN5 LRGUK LRP1B LRRC30
LRRD1 LRRIQ4 LRRTM2 LRTM2 LTBP3 LY75 LY75-CD302 LYRM1 MAB21L1 MACC1 MADD MAF MAGEB1 MAGEB2 MAGEB4 MAGEE2 MAL MAN1C1 MAOA MAOB MAP1B MAP2 MAP2K6 MAP3K15 MAP7D2
MARK2 MBOAT4 MC1R MCF2 MCMDC2 MCOLN2 MDC1 MDH1B MECOM MEFV MEIG1 MEIS2 MFSD6L MGAT3 MGAT5B MID2 MINAR2 MINDY1 MLLT6 MMP1 MMP10 MMP12 MMP25 MMP3 MMP7
MORC1 MPO MRC1 MRGPRX2 MRGPRX3 MROH9 MRPL52 MRPS25 MS4A10 MS4A2 MS4A3 MS4A5 MS4A6A MS4A6E MT1X MT2A MUC1 MUC15 MYB MYBL1 MYCN MYH11 MYH3 MYH6 MYO18A
MYOCD N4BP3 NAV3 NCF1 NCF1B NCF1C NDOR1 NDP NDUFV3 NEDD4 NEGR1 NEK1 NEK2 NEK5 NELL2 NFASC NFATC2 NFATC4 NFIL3 NGLY1 NKX2-5 NKX6-3 NLGN4X NLGN4Y NLRP2
NLRP7 NME1 NME5 NMUR2 NNMT NOP16 NOPCHAP1 NOVA1 NOX1 NPHS1 NPM3 NPPA NR0B2 NRARP NRIP2 NRSN2 NTF4 NTM NTN1 NUB1 NUTM1 NUTM2A NUTM2B NUTM2D NUTM2E
NUTM2F NUTM2G NXPE4 OBSCN OBSL1 ODAPH OGDHL OGN OPCML OPRM1 OR10A4 OR1C1 OR1D2 OR1D4 OR1D5 OR2T6 OR4A15 OR4C15 OR51G2 OR51V1 OR52B2 OR52L1 OR52L2P OR56A5 OR5B3
OR5D18 OR5H1 OR5H15 OR5H2 OR5H8 OR6C76 OR6K6 OR7D4 OR8B2 OR8B3 OTOA P2RX6 P4HA2 PABPC1L2B PABPN1L PALLD PAM PAOX PARD3 PARP8 PAX3 PCDH15 PCDH7 PCDHA1 PCDHB7
PCDHGC5 PCSK5 PDE5A PDE6G PDE9A PGC PHEX PHF2 PHGR1 PKD2 PKIB PKN1 PLA2G10 PLA2G1B PLA2G2A PLA2G2D PLA2G5 PLAAT3 PLCG1 PLEKHG5 PNKD PNLIPRP1 PNLIPRP2 PODNL1 PODXL
POLR3D PPIE PPIL2 PPIP5K1 PPP1R14A PPP1R16B PPP1R42 PPP1R9A PPP4R1 PPRC1 PRB1 PRB2 PRB3 PRB4 PRH1 PRH2 PRKG2 PRKN PRLHR PROK2 PROM1 PRSS38 PSD3 PSG1 PSG3
PSG4 PSG6 PSG7 PSG8 PSG9 PSMB9 PTCHD4 PTGER2 PTGS1 PTPN21 PTPN5 PTPRH PURG PXYLP1 QPCT QPRT QSOX1 RAB30 RAB33A RABL2A RABL2B RAG1 RAMP1 RANBP3L RAPH1
RARG RASL10A RASSF6 RBFOX2 RBFOX3 RBM11 RDM1 REC114 REG1A REG1B REP15 RFPL1 RFPL2 RFPL3 RFPL4A RFPL4AL1 RGL3 RGR RGS20 RHCE RHCG RHD RHOBTB2 RHOH RIMS2
RIMS4 RIT2 RNASE9 RNF112 RNF17 RNF183 RNF19B RNF213 RPRM RPS6 RRAS2 RREB1 RSAD2 RSPH4A RSPH9 RTN4R RUNX1T1 S100A2 S100B SCARB1 SCARF1 SCG5 SCIMP SCML4 SCN3A
SCN8A SCNN1B SCUBE2 SEMA6D SERPINA9 SERPINB13 SERPINB3 SERPINB4 SERPINB9 SFI1 SFTPC SGCE SGPL1 SH3TC2 SIGLEC10 SIGLEC11 SIGLEC16 SIGLEC6 SIM2 SIRPB1 SIRPG SKIL SKOR2 SLA SLAMF1
SLC16A14 SLC22A2 SLC25A18 SLC26A1 SLC26A6 SLC28A2 SLC2A12 SLC35G3 SLC35G4 SLC35G5 SLC35G6 SLC38A3 SLC39A12 SLC50A1 SLC6A4 SLC6A9 SLC9A2 SLFN12 SLFN12L SLIT2 SMOX SNAI3 SNCB SNORC SNX30
SOCS1 SOD2 SOX3 SP4 SP7 SPAG17 SPAG6 SPATA2L SPATA31A1 SPATA31A3 SPATA31A5 SPATA31A6 SPATA31A7 SPATA31C1 SPATA31C2 SPATA31E1 SPATA9 SPINT2 SPIRE2 SPNS3 SPO11 SPPL2C SPRR2A SPRR2B SPRR2D
SPRR2E SPRR2F SPRR2G SRI SRL SRSF12 SST SSX1 SSX2 SSX2B SSX3 SSX4 SSX4B SSX5 SSX6P SSX7 SSX8P SSX9P ST8SIA6 STAC STAG3 STAMBPL1 STKLD1 STOX1 SUCNR1
SUGCT SULF2 SUOX SVIL SYNPO2 SYPL1 SYT16 SYT17 TACR2 TACSTD2 TAF5L TAS2R42 TBX10 TBX3 TBX4 TCEA3 TEF TENT5B TEX14 TEX26 TEX38 TFPI2 TFR2 TGFA TGFB1I1
THRSP THSD1 TIAM2 TJP2 TLE1 TMCO2 TMEM125 TMEM132B TMEM174 TMEM184A TMEM190 TMEM191B TMEM191C TMEM200A TMEM225 TMEM245 TMEM25 TMEM26 TMEM270 TMEM273 TMEM45B TMEM52 TMEM71 TMIGD1 TMPRSS15
TMPRSS3 TNFAIP6 TNFRSF4 TNFRSF8 TNFSF10 TNNI1 TNNI2 TNS2 TOX2 TP63 TPD52 TPH1 TPH2 TPSG1 TPTE TPTE2 TRAF1 TRAF3IP3 TRIB2 TRIM55 TSHR TTC39A TTC39B TUBA3C TUBA3D
TUSC3 TUT1 TUT4 UBD UBE2U UBN2 UBQLNL UCN UGP2 UNC45B UNC5C UNKL USF1 VAMP5 VARS2 VCAN VDAC2 VIT VSIG2 VWC2L WDR5B WDR88 WNT1 WNT8B WTIP
XAF1 XIRP2 YIF1B YPEL3 ZBTB8B ZC3H12A ZCCHC3 ZFAT ZFP69 ZG16 ZGRF1 ZNF142 ZNF275 ZNF629 ZNF688 ZNF880 ZRSR2 ZRSR2P1 ZSWIM2
